negative regulation of cell growth (GO:0030308)
Caenorhabditis elegans, WormEnrichr library GO Biological Process GeneRIF

Set type: genes linked to the term through PubMed papers that mention both

Genes (35):
agef-1, arf-5, cdt-2, cebp-1, ced-12, ced-3, ced-4, ced-5, ced-9, daf-16, dpy-26, dpy-27, dpy-28, dsh-2, egl-1, hlh-6, ire-1, let-23, mig-15, mig-38, mig-5, mtm-1, nck-1, nfyb-1, nfyc-1,
nlg-1, pek-1, skn-1, smcl-1, sorf-1, sorf-2, sys-1, tbx-2, unc-101, xbp-1
